Factor: NFE2L2 (NFE2 like bZIP transcription factor 2) (part 1 of 3)
Species: Homo sapiens
Database: GTRD 20.06
Method: at least one ChIP-seq meta-cluster of the factor in the promoter, -1000 to +100 bp from the transcription start site

Bound genes (8620):
HECTD4 TRPM4 SINHCAF ENSG00000258691 ENSG00000263212 PNRC1-DT GPR137 MIR3193 LINC02028 AL161756.1 TIA1 API5 AC117383.1 LRP11 DIP2A PLEKHM1 EPOR POP5 DOCK4 MIR4754 ZNF688 RPS21-DT PTPN12 RB1 RUMY1
CCNL1 SLC39A6 HMGN2P22 UBAC2-AS1 ENSG00000224060 VPS26C TOMM22P6 RTF1 CRIP1 MIR298 POLD4 CTSL BPNT1 AC015911.2 PUF60 PPA2 LSM4 PIGC AC040904.1 SEMA3F-AS1 AC069213.1 CNOT6 AP3S2 PPP3CA KIAA0319L
AC005523.1 MRPL34 TMEM33 ENSG00000235549 AC067930.1 RN7SKP11 FADS2 DIP2B MXRA7 MAFF METTL13 ZCCHC4 THBS1 GUSBP1 CHTOP GPNMB SLC4A1AP ENSG00000269842 TRMT11 TPI1 RTEL1 GEM LINC03040 AXL SUPT7L
PVT1 SNX8 GYG1 SSBP1 ENSG00000237753 GABRR3 SRSF11 ENSG00000282870 CLRN3 FOS IER5L HP1BP3 BCYRN1 MCCC2 WDR90 POMK GNAS HAPSTR1 KCNH8 ZFP36 FAR1 RBM12B TM7SF3 STYK1 ENSG00000260778
LOC105378482 TMEM127 MAZ MAP3K11 IPO13 H1-4 DHX16 RPL34 CLCF1 JUNB AC087190.2 SLC38A1 SPON2 ENSG00000272762 NR1D1 MAP2K1 DCP1A H4C12 BHLHE40-AS1 CTR9 TAFAZZIN AL138759.1 ENSG00000263020 ENSG00000263809 SLC27A5
AC074029.3 PRPF3 AL359258.2 CDC5L MCCC1 HSD17B14 GNB1 WDR83 NOP10 HNRNPDL JAGN1 SEPTIN9 C6orf62 GADD45GIP1 PPAN ARL1 TDP1 DENND4A LIME1 HMGB3P22 RPS6KB2 SCAPER MIF4GD AC093512.1 PSMB3
CCDC107 ETV6 EXO1 MAFA HSD11B1L CSRP1-AS1 ENSG00000272556 PPP1R13L ZKSCAN5 GGA1 NBEAL1 ATAD2B ZBTB38 EXOSC5 RC3H1-DT ENSG00000260927 MAP3K10 RPTOR SIRT2 OR52J2P GTPBP3 CCDC86 RN7SL760P CWC15 USP9X
DELE1 ZBTB3 PDCL ANKRD36B AL136376.1 ATP6V0D1 LYRM1 ENTPD5 SGTA TDRD7 CFAP20 CD46P1 LINC02070 MAP4K3-DT CCNA2 LDOC1 LTV1 ZNF335 PPA1 SGK1 PTK6 CISD2 TMEM170A ENSG00000258653 FBXO43
CACNA1A SLC35A3 HEATR5A-DT RCN2 IL11 BORCS7 ENSG00000244036 NQO1 FGL1 SLC45A4 CRYBB2P1 PNPLA8 MTA1 HELB ENSG00000224897 OLFM2 SUN1 ENSG00000230385 NEPRO-AS1 UBC RPGR HIF3A PLAA PTK2 UFL1
MIPEP EPS8 GANAB ENSG00000236514 SRM LOC105370532 UTP25 GLRX DDIT4-AS1 SNX29P2 PPP3CA-DT C11orf40 ENSG00000257921 NDUFC2-KCTD14 PPP1R14B-AS1 RPL7P30 AC007638.1 TERC AC092143.2 DEF8 ENSG00000268205 MRPS9 SH2D6 AC131235.3 MRPS35
STRN3 NIBAN3 SLC35B1 AL137802.2 EYA3 TOB1 RBM3 ORMDL3 PIK3R4 MT-TF TAF2 AP2M1 AL732314.6 PLS3 ENSG00000261804 LIPT1 MIR193BHG GMFG ANKRD46 ENSG00000237945 RAD51B DNTTIP1 HTR1D ENSG00000248121 FBXO2
RBM7 LONP2 TAB1 MAGOH ULK3 ENSG00000237864 LINC01409 GPI RIIAD1 CDK16 MRPL18 KANK3 TBK1 MARCHF4 AC018521.3 NFIB BMS1P4 UQCC1 ZNF160 ENPP3 ANTKMT HNRNPH1 YWHAZ UBE2Q2P1 UCP2
AL365436.2 HSPA5 LEFTY1 AGPAT5 ZFP30 AL138831.1 UTP11 WASL RNF157-AS1 ZNF668 IMPG1 MIR191 ENSG00000203706 EIF5A CCR3 NDST2 HDGF WDFY1 SGMS1 SLC9C1 ENSG00000236269 SPRTN SMARCAD1-DT AMPD3 CNTN1
ALDH1L1 TMEM69 SMYD5 EED ZC3HAV1 ENSG00000261717 ARF4 AC015912.3 MBLAC2 ENSG00000186301 SFT2D1 TMEM140 ATG4C ENSG00000266904 RPS6KC1 LRP1B NARF AGK SPOCK1 PROSER1 ENSG00000278982 ENSG00000249249 VMA22 HIBCH MIR3195
KDM4D UBE2Q1 MED9 RNF38 ENSG00000258689 ITGB8 CLN5 SDHAF3 UFD1 LOC127814295 TAF15 MAFG-AS1 CFLAR LOC101927661 LHX2 LINC03050 LDHB ENSG00000276087 PGAP2 ZBED3-AS1 ESCO2 ZNF516-DT AC013724.1 SVBP LINC02762
DGCR8 SLC75A1 AC009806.1 MID1IP1 ENSG00000260219 WDR81 LIPT2-AS1 PLK2 ASB6 HPS3 LRRC49 SS18L2 DSTYK GIGYF2 HOXC-AS1 FKRP ERV3-1 OXCT1 MAN2C1 THAP2 PTEN PTGES3L RPL41 AC096736.1 TREX1
POLR1F TP53I3 DNPH1 ENSG00000283549 AL663074.1 SLC38A2 GTF2H1 ENSG00000272752 DPH5 ELF3 NSUN2 TPD52L2 CYP4F3 LINC02777 PCNX3 MAPKAPK5 DNAAF1 ENSG00000198106 ETF1 SLC24A1 ENSG00000237580 LOC101929609 TBC1D16 JMY PPIL2
PTGES3 DCAF11 CFAP210 CCNK AL023806.1 AC131934.1 MED28 IRGQ GDF15 B3GALNT2 UBN2 RPS11 UVRAG ZDHHC2 REXO1 TRAFD1 NUDCD2 TFRC EPM2A-DT ORC2 AL162274.1 ENSG00000226435 AC026785.3 SQLE-DT ENSG00000179038
ZNF821 ZNF24 LRRC58 MIR6816 EHHADH KTN1 VNN3P PDE4D CDC37L1-DT CYP2R1 RHOG NLE1 LUC7L2 LOC124905067 CTSA COX11 MIR4645 ENSG00000163156 PSME2 SLC39A9 CUL4A WEE1 ARHGAP32 ARHGEF3 SLC30A6-DT
WDR47 TRMT1 USP30 PPIAP41 SNORD58B RNF213 DNAJC27 RNU4ATAC CBX4 PCNX4-DT SNHG25 ALDH4A1 ZNF341-AS1 KNL1 ENSG00000225760 AC007029.1 ENSG00000258704 AC079305.1 CYYR1-AS1 TTC16 APOC1 FBXL5 KCTD9 LIMD1 CARS2
ENSG00000130703 ANKMY1 NME1-NME2 PLCH1 VARS1 ENSG00000249572 CRAMP1 ENSG00000251537 MAD2L1 RNU6-9 MIR4727 VPS72 MCRS1 FERMT1 LINC02518 PDGFA GSR GABRE ZWINT DCAF7 UBLCP1 TAF1D PHF3 NAA60 JPX
ADPGK ECE2 ECPAS ETFDH TMC1 ARL16 CD44 REEP2 GRK5 MYG1-AS1 DMTN GART FDFT1 PDGFD PTRH2 ENSG00000255663 RHOBTB2 TGILR DLG4 ENSG00000273217 MAD2L1BP JPT1 IPO5 TPRG1 NAA30
SYNC SH3BP5 GABRB3 LDHA MYOM2 ENTREP2 XTBD1 ANXA5 RPL31 HOXB4 ZBTB40 DUSP4 WNT5B ILF2 DIPK1A ENSG00000237980 ENSG00000261635 ENSG00000229365 SLC32A1 AC005703.1 NAF1 ENSG00000272273 AC137590.2 ZMYND12 OCLN
SH3BP1 AC145285.3 MAK16 SORD2P EEA1 SH3YL1 EPC1 RPLP0 DNASE1 MYO9A AHCYL2 ADAMTSL5 ALKBH3-AS1 NRDC TMED7 USP4 ARID1A ABHD10 ENSG00000259943 CLNS1A PPIL6 MRPS7 PPP1R37 PPT1 VMP1
AKAP8L PIGG PES1 ENC1 SUGT1-DT SLFN5 SP1 PIGL UGCG RBL1 LINC01270 DIO2-AS1 KDM3A SRI ENSG00000273047 RSPH14 AC004895.1 HUWE1 LIMK1 MAPT ENSG00000272916 AC083801.2 LHPP HECTD1 XPO5
SRP9 COPS7A RNU7-27P AL662844.4 CNOT7 RNU4-68P ITGAV ID2 AP000692.2 ENSG00000271380 GOLIM4 AAMP MRPL58 TSNAX-DISC1 PABIR1 CTNNA1 MEF2D VAV2 MTMR10 ATN1 STAB1 P4HTM GTF3C2 TRIP12 MAP3K20
AC067750.1 XRN1 LINC01925 UNKL MACROH2A2 ZXDB AATF SLC7A11 TLNRD1 UCN2 TBC1D15 FERRY3 CRY2 UBE2C CAPN2 TSPAN17 ATP5PB LINC01126 ANKAR ENSG00000256950 NUTF2 SNX30-DT MANBAL HSPA2-AS1 TRIM2
NKIRAS1 NUBPL PNKP UBE2G1 RNH1 AC044849.1 SENP5 B3GALT9 VAC14 SNORD100 ENSG00000239969 GALC SNHG7 S100A1 QNG1 Z82244.2 MIR100HG RGS13 DBF4B ZNF675 BRAF ENSG00000279306 AL359711.2 AL592430.2 ABHD17B
ZBED3 MANCR HPCAL1 GLB1L DOHH TLR1 PSMD4 AC130343.2 USP44 TNFAIP2 ENSG00000262660 ENSG00000263063 ST20-MTHFS ODAD3 RRM1 ZNF7 CEP162 HSPA13 ZNF860 FOXJ3 SNRPE ENSG00000230061 AMIGO1 SDCCAG8 ACOX2
SCARB1 ZNF232 FDXR LINC00467 AMER1 ATP6V1D NTAN1 TMEM245 YPEL5 AC022916.1 MSLN PPDPF NR2C1 SOD2 RPL39 SDCBP2 ENSG00000266959 RAB31 RESF1 CBFB ENSG00000247735 METAP2 SPTBN1 CPNE1 CLK1
MBP TET2 HHIPL2 NR1H3 RPL9 ENSG00000263370 SLC6A6 PBX3 EP400P1 GLG1 CTSB TRNAU1AP GCDH ENSG00000238755 ENSG00000259738 AL021878.2 RPL35A LINC03065 BTNL12P RPH3AL TMED2 USP19 PALD1 ZBED8 LMNA
RNA5SP122 LRIG2 SMARCA2 LETMD1 KRTDAP IL6 LOC105373418 H3C11 FAM220A LDLRAD4 POLR3D POMP SREK1IP1 ENSG00000225205 ENSG00000265257 RETREG2 MTF2 LYPLAL1-DT PAGR1 C17orf75 AC005342.1 RPL32 MAGED2 CLK4 PCNA
ALKBH2 ENSG00000272104 ENSG00000259784 C4orf46 RAB21 PHF6 FAM76A PLTP TIMM13 ENSG00000263293 MAMLD1 ENSG00000223546 SOX21 AHR SNORD27 C1S PEBP4 FARSA FOXL1 ENKD1 PPP1R11 ZFAND6 NUTM1 TMEM267 SIPA1
ZNF77 RPL10 MYC ENSG00000242162 EWSR1 PKN1 REL-DT CPA4 KIAA1328 PAAF1 KIF3A AC015849.2 SPCS1 NR4A3 ENSG00000255432 ENSG00000267604 ZMYND10 HOXD3 DIS3L2 CAPN8 FAM120C ZNF518A PIH1D2 PARD6A DNAJC1
LOC124907880 RRS1-DT MCF2L CCDC34 AP001437.1 RNU6-490P ZNF564 REXO2 AC011481.1 EIF4A2 OSER1-DT HROB DNAJC7 RHBDD1 SLC35B4 SETDB2 PAWR IPO4 FAHD1 DOCK2 YAF2 VRK3 ARHGAP21 AFF1 PRR4
ENSG00000271547 LINC01569 CLU ENSG00000271002 NDUFS2 ENSG00000228700 KIF21A MAF1 ATP8B3 TMEM68 OLFML2B ATXN7L1 TRAJ7 NSUN5 MAGED1 KRR1 GNB1L ENSG00000255966 GSTM4 PIM1 CARNMT1 NFATC4 ANKS1A DGCR6L GSDMD
ENSG00000232756 LOC124904795 GBE1 PMAIP1 AMZ2P1 MECR CBLL1-AS1 PURA ENSG00000204055 PRPF8 EFHC1 DYNC1LI2-DT LINC02608 ENSG00000259053 ORMDL1 MYO1F RBM27 POLDIP2 PSMD7-DT LINC02482 GNPDA1 SGPP1 DOCK8 AKAP17A ENSG00000203709
PHKG2 NUP133 AL135910.1 ENSG00000228350 NADK TXN ZNF561-AS1 ANKRD12 SLC39A11 NGRN TPM1 PAPPA CHCHD7 PER1 FAM222B ZNF79 HERC1 MICAL3 ENSG00000145075 SPAG5 DERL2 PNPT1 NFS1 LINC03064 SURF2
LOC284788 NAXE RAB5A DEPDC7 R3HDM2 NALT1 PSMG2 OSGEPL1 AC005899.8 FUZ PLAU RBM27-POU4F3 MRE11 LINC01003 RCN1 GALNTL6 LINC00472 ATP5MG FOXO1 HMGN1 NANOS3 NCEH1 EXOSC6 DNAAF4 SPRYD3
PRELID2 H2AZ2 CLIP1 SGIP1 TMEM41B MCTS2 ZZZ3 SAXO2 MIR548AU ANGPT1 ENSG00000231471 PFKFB3-AS1 TRADD STAG3L5P ENSG00000279753 CBR3-AS1 UBN1 NICOL1 UIMC1 ENSG00000253330 TIAL1 COMMD3 TMEM87B AC239799.1 LINC02243
AC010271.2 CAPN10 HNRNPA3 AP003419.2 AC084398.2 LURAP1L AC135178.4 MPHOSPH9 COL9A2 AL161937.1 AC123595.2 VDAC1 PPP2R5B SRRM1 TBXT HMG20B MYO9B RBM10 AC124944.1 AL392172.1 RNF19A TWF1 PAMR1 ECI2 TEX13C
C2orf42 CCS ECT2 COL12A1 CATSPER1 B4GALT3 EXT1 GMEB2 MYBBP1A ENSG00000120709 AKAP6 MTRFR DMXL1 ATP8B1 COPS8 HCG25 MAT2A ENSG00000228288 AIMP1 TOMM5 IVD FAM161B POMT2 CCDC40 RPL7L1P8
SPART ENSG00000243024 SEPTIN11 DACT3-AS1 H2BC11 TRAPPC6B PRDX3 IL40 PKIG PABPN1 SHPRH QTMAN NKAPP1 ENSG00000064489 PI4K2A KLC1 TOMM34 SAMD10 EDC3 PXYLP1 PAM16 POLRMTP2 OTOF HYOU1 FHL1
ALAS1 MEF2C-AS1 SLC35F2 KATNB1 ENSG00000278400 PLXDC1 TAAR9 AC011601.1 MARCHF6 PCBP1-AS1 ACTMAP RABL2B ENSG00000272741 MIRLET7IHG CENPO CENPP ISL2 KCTD7 AC004257.1 BTBD3 SLCO1B3-SLCO1B7 OR10J6P ANKLE2 SLC26A11 ZNF57
MTLN RN7SKP297 NCK1-DT VPS18 AC073263.2 RGS16 RPL23AP7 PPP2R5A RPL7AP37 DHX40 ENSG00000228274 UQCRFS1-DT C11orf52 CITED2 TTC13 HSPA2 STAM2 ENSG00000250634 TM9SF4 ZNF292 ENSG00000224063 ENSG00000255159 ENSG00000180071 PPP4R3B VTRNA1-2
CMTR1 H2AX AL162171.1 SNORD50B RELT IQCE DUSP21 RNF145 PARN ETFBKMT DENND4B ENSG00000245059 ENSG00000167774 PIK3CD POLR2L ENSG00000247844 ZNF358 FDX1 CEMIP2 RPS7 EIF4ENIF1 LIN7C MADD CMC2 UBE2A
CCNJL TOR1B SLC25A11 EIF2S3 ABCB10 TUFM CRTC3 CCNI2 MDH1 AC007950.2 PKNOX1 SLC3A2 MPHOSPH10P1 BMP1 GARS1 SCUBE2 LINC02284 TTC32 ERMARD ANKRD27 ERMN SLC30A5 ENTPD7 LOC100288637 AC026191.1
AUH INPP5K SNAP47 RANBP1 ARHGAP10 NELFB CDK18 AL731577.2 TMEM115 WDR38 BCAN-AS2 LINC01013 PGAM1 DESI2 KLHL12 AC090970.2 ENSG00000272896 TBCB ENSG00000250984 GTF2A1 AC083900.1 TFIP11-DT CDC123 RNF220 ENSG00000234689
MRPL9 ENSG00000229388 ARHGEF2 NECAB2 TTBK2 KCNK2 SNORD104 TMEM131 FOXK2 ATP13A3 SPTAN1 BTBD19 GTF2H4 SLC23A2 ZNF205 ZNF143 OAZ1 TNKS2-DT MEN1 RRP1B ARPP19 ASXL1 FANK1 ST6GALNAC4 SNAPC5
PIGH ENSG00000265008 RHBDF1 AL450344.3 EOGT PPP1R3C INSR HSD17B8 PFKP CDC37L1 ZBTB6 PRKAG2 SRSF2 CLDN1 LRBA MAPKAP1 ZNF384 DHRS13 EDIL3-DT ZMYND8 PSKH1 ENSG00000149557 ENSG00000280326 Z99943.1 TOMM70
DHRS3 EAPP SNX5 SPAG16 TMEM43 RNF7 MEAF6 ENSG00000186854 POLRMT DEK VIRMA-DT SEC61B SVIL-AS1 TFE3 ENSG00000260618 CREB3L4 SENP1 SERPINB1 HDAC5 EXOSC9 TRIB3 AC091173.1 RTTN RPL37 FUS
RNF213-AS1 GSK3B-DT RGS6 VTRNA1-3 COA5 IMMT ELP2 PITPNC1 RPN1 HEMK2 DERA FLAD1 KIAA0319 LEMD2 ZCWPW1 NUDT11 NCS1 MIR5700 CHURC1 SERINC2 PLSCR4 TMEM9B HBP1 ENSG00000223635 DYNLT2
FLVCR1 MYO18A DHX58 ZFP64 RHBDD2 SREBF2 OSBP2 JMJD4 GDPD3 HPS5 ZNHIT1 STC2 ZNF511-PRAP1 OIP5-AS1 RNF141 ITGB3BP HAGH ANKRD18B ZFX-AS1 PPP1CA SCAI LINC02843 TRDMT1 PNISR NDUFV2
LINC01703 ZNF195 AAMDC CCDC171 ENSG00000228327 SMPD3 PRAG1 RAB11A LARS2 IDH3B MNT TMEM259 RN7SKP10 UBXN2A ECI2-DT H2BC15 MAPK13 KCNH1 AC010105.1 SETD5 ERCC3 MYPOP ZGPAT TIMM10B SZT2
TRIM44 MTND5P30 ABR EBLN3P EZR ENSG00000273472 SAR1A CCT2 TJP1 ENSG00000258325 Metazoa_SRP RPS17 GCN1 BCCIP ABCA5 PIR EXD3 RNU4-51P SNHG3 TMEM223 MT-TP CLDN14-AS1 BRD9 EXOSC8 ZNF200
DDA1 IRF2 AL121906.1 C16orf86 FOXD1 CHORDC1 DDX24 LINC00240 HSD17B3-AS1 MRPL38 VTRNA1-1 PPP1R10 ARAP3 SPIN2B CLCN7 ELL2 SSC5D MAN1B1 MCIDAS COX7A2L MAP7-AS1 RABGGTB OSGIN1 PPP1R9B ANKRA2
FADS1 FMC1 PROCA1 FANCA SSBP4 AGTRAP RMDN1 ALG1 POLR3G H3C1 FAM114A2 LAP3P2 AC026803.2 LIPC-AS1 SGSM1 FASTKD3 LOC124900473 FLJ30679 ENSG00000234513 ZNF839 ENSG00000228750 DMAC2L ADAM10 ATR AAK1
IDH2 ING3 LPAR2 ENSG00000249129 RNU6-535P RNVU1-3 IMP4 KIAA1191P2 MED20 MAEA RALGAPB RN7SL560P ZFAT NMT1 AC118553.1 PIGP SASS6 ARAF MDC1 TOMM7 GCA AP001476.1 PPIH CNN3 GTF2E2
PITPNB RICTOR TOP1MT ZNF438 RPL23 ZNF792 PSMB7 ZDHHC18 TSC22D1 TXNDC17 CAPS2 LINC01124 RABEPK RAB26 CNKSR3 LZIC BAG3 ZKSCAN2 LINC03033 UBB RNU1-38P SRP68 HSP90B1 WDR18 ENSG00000272145
CREBRF ZFAND3 TRIM47 AQR LYSMD1 RASD1 ACTL6A ZMIZ2 AL391069.3 MIR4435-2 AL133396.2 ENSG00000215067 IDE MSI2 ENSG00000227036 PTPN22 AL133304.1 PDIA4 IPO11 BUB1B MRPL10 SNX11 DISC1 ZBTB37 EHD4-AS1
AC007601.2 ENSG00000271680 IER5 SEC61G FAM133B CAPRIN2 CEP131 AL049796.1 CASTOR3P ZFP36L1 RAI14 TFAP2D DLL1 INTS14 LNCOC1 RND3 NXPE3 CSNK1G1 WWTR1-AS1 HADHA GABBR2 NUDT16-DT NOLC1 TWNK ENSG00000255992
TMEM218 AIDA UCHL3 ENSG00000175779 MIR3688-2 ENDOV GCNT2 PIPOX ZSCAN21 ENSG00000243799 ENSG00000271335 IGFL2-AS1 ENAM POP1 CBX7 ENSG00000271361 SKA3 PPP1R3D MPZL1 ENSG00000244573 HSPB6 SKP1 NAA40 NFE2L3 LOC100129844
KPNB1-DT RNU6-370P TTC6 IGDCC4 ZSCAN5A ADPRHL1 PARPBP TSNAX-DT ME1 RHEB RNU6-481P FAF2 MIR3190 AC104187.1 RAB27A PTPRA PAIP1 PSMD11 DCK HEPH AMACR RNY1P10 CENPK TLE6 CDC23
LOC122526780 MLXIP MT-RNR1 SPNS1 AC009133.4 MT-CO3 PALS1 ERRFI1 SEH1L PLA2R1 AP001267.1 ZBED6 CASC9 BNIP1 PDE1C TARS2 LOC100130612 LOC124905119 MRTFA MED13 CNIH3 RPL27A TRIM52 ANAPC5 KPNA1
AHSA2P CNIH4 AC104653.2 DDX5 LOC105374171 DYNLL2-DT RALGAPA1 CPSF2 KIAA0753 LONP1 SGO1 ELL ENSG00000174840 LOXL1-AS1 ENSG00000116957 RNF139 APC2 GRIN2A SMPD2 PCYT1A STARD10 DDX46 ENSG00000254010 TSPAN9 ZNF33B
ZNF692-DT NCAPD3 PGS1 SNORD22 MTHFD1L AL034428.1 NICN1 STXBP5-AS1 ARL4A ENSG00000259251 NPM3 MRPL16 SARAF ENSG00000236318 HSD52 RPL10A LYSMD3 HIPK2 SLC28A2-AS1 NDUFV3 AAAS SDC4 ENSG00000263307 RN7SKP175 POLE3
AP005137.2 RABL2A MIR7-3 ROR2 NRG4 ANXA2 AC114488.3 KIAA0825 ENSG00000279407 MGME1 AURKAIP1 MMP15 ZCCHC9 PRPF40A AC010997.3 RND1 MXI1 SNORD118 LINC00629 FLNA ENSG00000245904 ENSG00000277967 CCDC59 GTF3C3 JSRP1
AP001267.4 PPP2R2A USP48 CCNDBP1 GRHPR TNK2 SRGAP3 HOXA6 ENSG00000224493 ATG12 SFT2D3 ENSG00000262633 UBE4B CCND3 ENSG00000124224 MRPS31P5 GLI1 ZNF557 ENSG00000258793 SYNPO DNAJC30 CYB5D2 ZNF823 PSMD1 C9orf43
IBA57-DT TALDO1 SS18L1 SMCO4 PKP4 CCDC122 UFM1 LOC101928053 MRPS27 PPP2R5D CDKL4 SIPA1L3 CD40 LINC01547 CHGB MTMR12 RBM22 FEN1 SPSB3 RPL13P5 TSTD2 ADSL EIF4G2 TMEM64 SLC25A25
ZNF706 AL162591.2 PRSS23 ENSG00000241990 ENSG00000235035 NOXO1 ATP1B1 ALCAM AL160004.1 STAT4 ENSG00000265863 CDK14 PTP4A2 SIGLEC15 ENSG00000279048 TM9SF1 DHRS1 SLC9A3-OT1 GORAB-AS1 ZNF140 POFUT2 SLC39A1 ZFAND5 HS1BP3 AC093249.2
THAP8 SH3D19 RUSF1 AC013451.2 ENSG00000227671 ZNF326 ENSG00000244879 WDR77 ERN1 LOC124904890 HEATR5A AL691403.2 CMTR2 SERPINB8 AC093620.1 DMAP1 MIR4479 P4HB TPM3 SLC35A1 NEMP1 DHCR7-DT BCL2L11 NSD2 RUFY1
WDR37 SEPTIN4-AS1 PRDM11 CHURC1-FNTB AC012676.3 SYNRG DMGDH VCF1 USP53 HSP90AB1 PPP1R14A MAPK9 RPS28 BLMH WBP2 TXNDC15 AF124730.1 ATP6V0A2 TYRP1 HNRNPD ENSG00000267426 PIGB EPS15L1 GYS1 SHISA3
SNORD15A ST8SIA6-AS1 CLN8 PCSK7 GATC ENSG00000259265 ATP2A1-AS1 PCBP2 MIR5188 NAA20 PPCDC AC134772.1 NKPD1 PEF1 KANK4 ENSG00000255513 CENPS MPPE1 MYO1E MAP3K13 RNU2-63P PNMT PDE7A ITGB5 AC024575.1
MCM2 ATMIN SPG21 CDC34 GRPEL2 PGD CEP76 ENSG00000236643 SH3BGRL3 TEDC2 SLC39A3 LINC02971 ZNF280B AGBL5-AS1 FTSJ3 CAMK2G LSM2 TMEM105 ATF4 S100A2 STT3A-AS1 HPD SNORA9B DCAF15 SUB1
KIAA0930 PHF20 ZNF426 NPIPB2 AVPR2 FBXO44 ABALON STK40 AC006483.2 ABCA7 SCAMP2 MIR1249 TXLNG DLAT NEDD4L PLEKHG4 RP1 ANP32B KCTD17 IBA57 NCBP2 ENSG00000235354 ENSG00000197912 AEN ENSG00000236021
CNOT9 BX284668.6 ARHGAP22 NCOR1 ST6GALNAC2 ENSG00000272994 TMEM70 WEE2-AS1 ENSG00000229931 TMEM14A LINC00601 SELENOK RN7SL551P MYO15B SPTA1 LRSAM1 UBE2D4 PRPF4 TMEM37 METTL18 NELL2 DNAAF4-CCPG1 HCG20 SFTPB YWHAB
SUMO2P14 MRPL57 MRPL20 GPBP1L1 CLIP4 EIF2S1 PACSIN3 CLHC1 ENSG00000203804 CDK5RAP3 AC124276.1 RPS14 RMP24 RN7SL2 ENSG00000226330 MUC13 SPAG7 LOC124909446 HIF1A ARHGAP25 PRDX1 HMGXB4 GNAI3 PPARA AKT1S1
TAF5L ENSG00000253552 SRP14-DT MAPK14 LRRC59 MPV17 MAP3K7 NR3C1 AC244034.2 LBH ENSG00000238266 ZNF212 AL358472.4 ENSG00000260874 PRR7 LRRFIP2 OXSM FDPS FGFR1 RNF34 ENSG00000267375 NFIC LINC02159 NR2F2 NUDCD1
DYNC2H1 NUDT3 RFC3 IFT57 PARP3 SDK1-AS1 YES1 ZNF837 ZNF606 INSL4 MED8 MOCS2 LGALS8-AS1 ID3 NOP16 GH1 RPLP1 CXorf38 ENSG00000225981 PALLD TECR ENSG00000259354 RN7SKP169 LOC101929494 RAB6A
HMGB1P31 COX18 RDX NOTCH2NLA AC012313.9 NOS3 HUS1 COMMD8 F2RL2 RBM15 BAZ2A ENSG00000255872 PLD6 ZFC3H1 ENSG00000278050 AC008063.2 PPP4R1 HCG15 BOLA3 TSEN2 EBAG9 ID4 KIAA1143 NUP107 ENSG00000229497
KU-MEL-3 ENSG00000257345 PPP2R3B LINC01347 ELOC CLCN4 AL354824.1 RGS3 NLGN4Y-AS1 MRPL50 PSAP RCAN1 STX17 BEND3 TPRXL CLTA BOP1 ERAL1 LINC02863 THAP11 MLH1 ASAP1 ENSG00000257341 ADPRS MELTF
TIMP2 BRK1 NOL9 PLK1 VPS37A MIR5087 ENSG00000231747 SEPTIN7P13 KLF11 EIF1 CHUK MORF4L2 SIK2 LOC124903931 CHM EFR3A CTNNA3 DNAAF10 ARHGEF17 RSF1 DOK7 YIPF7 AP3M2 LGALS3 TARBP1
RNU4-1 DCXR-DT GTPBP4 ZGLP1 ADRM1 RWDD3 RPL12P8 RPL7AP82 EFCAB12 MIR3199-2 TESK1 CIRBP ENSG00000233859 AC087276.2 AZI2 TNS3 TMEM121 PFDN5 MAN1A2 SLC35E3 FOSL1 DDX50 FAM228B LINC00881 ZNF639
SSR1P2 NNT GNAI2 DHDDS ZNF599 CETN3-AS1 ENSG00000253186 PSORS1C1 KLHDC10 ENSG00000226659 HMCES COA8 ENSG00000281501 ENTR1 DTL DIAPH2-AS1 SIN3B ISLR2 FIBCD1 ENSG00000232807 ENSG00000226580 MILIP LRPPRC SUCO ENSG00000261459
GINS1 SNHG5 IRAK2 AC106744.2 AGL OR10H3 TMA7 PXN-AS1 SNU13 SNX33 INAFM1 DBR1 ATP5F1E TADA2A TUBA1C ENSG00000159216 PTTG1 PNPLA6 FZD3 USP40 FBXO33 ENSG00000230137 SNHG4 KIF14 UTP18
NOSIP MIR5695 ENSG00000264714 PLEKHD1 MUTYH AL355001.2 USPL1 NPAT USP11 TMEM161B-DT TMEM266 DNAAF8 PAM GABARAPL1 HAS3 ENSG00000260274 AC099524.1 CASZ1 IFNLR1 DYRK1A USP14 IQCH-AS1 PIERCE2 MSH5 DPH5-DT
CDK11B RAD23B AC008592.2 KAZALD1 HK2 ARHGAP11B-DT CACTIN CSNK1E AC004771.4 RAD50 CCNO-DT CPEB1 ENSG00000279590 SMARCA4 CIAPIN1 DUS1L ENSG00000200084 LOC124901355 HYAL2 IRF2BP2 ENSG00000271157 CEBPB ST8SIA4 RNA5SP180 ZMAT3
RPS12 ACTR2 WWTR1 ZNF346 VPS26A PABPC1 USF1 TIPRL WASHC4 MDS2 TMED4 CDH26 DNAJB12 FDX2 ZSCAN30 WWP2 H2AC13 ENSG00000213160 RPL19P11 AL158151.3 ENSG00000279689 AC080013.5 SPP1 ENSG00000269026 PPFIA3
MIR4435-1 IRF9 ZNF667 RBM12B-DT KATNBL1 MIR3178 ARL2 ZNF687 POLA2 GOLGA1 NCOR2 SOS1 CTIF JMJD1C C1orf105 ARL4C TPRN C1orf210 CD320 RPL27 ENSG00000259132 REEP6 MDK RPL15 YOD1
CRYGS TEAD3 TM4SF19 RABGAP1L-DT ALG9 ENSG00000254275 CALHM4 ENSG00000177418 ENSG00000261348 AK6 LOC124905134 COQ7 C9orf78 PIH1D1 CA5BP1 MMS19 ADGRE5 DNM2 MRPS21 TBC1D13 ITPR1-DT MIR4719 MON1B VSIG10 RASSF6
ENSG00000260404 LINC00933 LINC01485 GARNL3 KLK10 EIF3B DHX8 LOC124904695 GCH1 EMC1 SMIM29 RB1CC1 ENSG00000264187 SPOP POMT1 UTP14A SURF1 PHC3 IDI1 ANAPC15 ENSG00000275294 ENSG00000224447 ENSG00000156273 C9orf163 ZNF865
FAM227B FMC1-LUC7L2 MASP1 ENSG00000260537 ENSG00000213228 THOC2 HNRNPR ZNF474 ENSG00000273154 SCARNA11 HGD ROPN1L CHRNA1 GPD2 CFAP57 AC133539.1 USF3 SVEP1 SNORA72 SPTY2D1 NECAP2 FAM162A IWS1 HMOX2 TOR2A
LIPG ECM1 TRMT6 SF3B4 PPT2-EGFL8 DCLRE1B AL008733.1 RAPGEF3 TCF25 TTC19 NDUFV2-AS1 SUZ12 MIR3188 PIGO RALY C19orf48P ENSG00000255968 SLX9 VLDLR-AS1 FZD4 GPC5 LYST ZNF337 RNU6-798P INO80C
UBE4A AAGAB METRNL UBL5 SF3A2 SULT2B1 LUC7L3 SLC16A6 SMARCE1 IQSEC1 ENSG00000257360 RPL13AP27 SLF1 AL451137.2 ENSG00000251396 P2RX6 CENPV COA4 TCP1 ENSG00000225806 PDCD6IP ATAD3A ATF3 REPS1 AC022364.1
AFMID DDX1 ZNF414 ZSWIM6 CNIH2 LATS1 TINAG NQO1-DT PTCD1 SCN8A MYH9 METTL2B TSEN54 ZRANB2-DT VTRNA2-1 PIWIL2 NF2 MAPKBP1 MAP1LC3B CSNK2B RFT1 COL18A1-AS2 MED4 ENSG00000280367 TRPM2
ENSG00000228624 LAS1L BHLHA9 PSMD2 NISCH PLEKHA8P1 DPH6 OVCA2 AJ009632.2 B3GAT3 RUVBL1 CIART PIP4P1 BICDL1 MT-ATP6 ZNF250 LINC00706 RGS5 CELF3 LINC02709 NT5M DAPK2 DZIP3 LENG8 ARL5B
MTMR9 EFHD2 CREB5 CNPPD1 STX1A SMIM2-AS1 C8orf44 LOC101928708 ENSG00000234509 C19orf25 ENSG00000230310 AL358790.1 CTDSP1 ENSG00000280333 NEURL2 SPATA13 HS1BP3-IT1 AC005837.4 AC023034.2 EIF4E2 UNC13B CYP51A1 GANC SHKBP1 CARD8-AS1
FANCL GLIPR1 POLR2I BCDIN3D FGFR1OP2 TOP6BL CAPRIN1 ENSG00000272888 MOB4 DCUN1D3 NUP93 ITGA7 ERMAP STK25 AC039056.2 MARCHF8 LCOR AL157813.1 SMAGP ENSG00000250666 AL137071.1 LRIG2-DT OASL EPB41L1 RNU1-74P
ETS2 ENSG00000283352 GNA12 BFAR DHRS4-AS1 MYG1 SFXN5 CUL7 LINC02331 AC108134.2 SPATA33 BBS1 IDH1 ENSG00000283590 H2AZ1 MIR6853 STK35 BSCL2 EMG1-1 ENSG00000253819 TSC1 ENSG00000120341 NRSN2 GFM1 ERGIC2
ZZEF1 ZFAND2A MAPK9-DT ZNF398 UBASH3B YWHAG AC026367.2 ZBTB11-AS1 GDPD5 TRAF4 AL031665.2 HIGD2A OXTR FOCAD VPS50 PCNP SNHG16 AC078802.1 ENSG00000188002 TTC39C ENSG00000270673 PSMB6 ENSG00000260669 PSMB4 SYNE1
UBE2E3 TBC1D23 ENSG00000257252 ATG101 FSTL3 SMARCC1 AL049775.3 CHRNA5 RTRAF PLEKHF2 RPS29 ZNF354A ENSG00000277108 OR4K17 KLRG1 MIR584 MED23 BCKDK ENSG00000253665 MRPL47 PLD1 FKBP2 TAGAP-AS1 SSNA1 LINC01149
RNU6-596P LOC105371083 EXOSC10 ENSG00000226213 DNAI1 THSD4 SPHK2 AP000894.4 RREB1 ENSG00000267740 ENSG00000256500 DDX10 MRPS30 STPG1 SLC47A2 CHMP4B TEAD1 CBR1 ZBTB4 SUGT1 MSH3 FAM131A ENSG00000243243 KISS1R ENSG00000250938
METTL25 KCNT1 ZBTB1 DVL2 USP45 SNORD54 STX16-NPEPL1 ZNF397 FAM76B TCIRG1 MINCR HAUS2 TLE1-DT BUD23 RRM2 LSM10 AC104564.2 ENSG00000277553 FGF2 ST20 DNAH2 FANCD2 LOC124900217 GMFB LTBR
NCDN LIG1 XNDC1N ENSG00000261574 RPS2P37 SRD5A1 SNORD55 CXCR2 ZNF408 MT-TV PSMA1 NR4A2 LINC00662 PNKD FLG-AS1 ENSG00000228702 AC017002.1 DARS1-AS1 CDKN2C MSH6 AC007686.3 RPS3 LINC01503 CDKL2 YTHDF3
ASCC2 ENSG00000228432 ACAT1 LINC01359 SNORA33 KCTD11 NFE2L1 HSD17B11 KANSL2 ENSG00000231770 MAP3K14 C1QTNF6 KIFBP INTS5 SNORA15 LPCAT1 NIBAN2 DUSP2 HDIP1 UQCRQ BTBD1 ENSG00000279886 TLE1 AVPI1 AL627171.1
ENSG00000248092 SLC9A1 HGSNAT PREB PSPN STT3A ADSS1 RNU4-2 VTI1B AGPAT2 IGF2BP3 VASP VOPP1 SP8 SFXN4 TLE4 CLASP1 PALB2 FOXJ1 AC005224.1 TMEM161A FTH1 LOC101927702 REV3L LINC02997
LINC01572 CTSD POU6F2 MIR300 RGL2 CLPTM1L BISPR PFKM NAGA PTBP3 TENT2 ENSG00000259843 AC068790.2 ENSG00000269961 MYNN GPATCH4 TRA2B AL109976.1 SDK2 PRRT2 PPM1D GREB1 AC074032.1 DLEU1-AS1 ENSG00000267598
RN7SL832P RNF212 THAP9-AS1 MSRB1 RELA CFDP1 VIPAS39 RDH14 CUTA SURF4 HSPA1L CES2 MTR MPHOSPH10 ENSG00000271779 TBXAS1 ENSG00000272865 JARID2 RPF2 TRMT13 PBX1 TBC1D8 LINC01914 GPRC5C RMND1
AL365356.4 DYRK3 KIFC3 CARD19 GATA6 EEF1AKMT3 ENSG00000268784 CBX3P2 HSPA5-DT H2AC17 RPS14P6 ITSN1 DLGAP2-AS1 LINC03011 CEP19 AC006116.10 ZNF770 ENSG00000230658 G3BP1P1 PCBP4 DCBLD2 PANK3 AP000755.1 COX14 ENSG00000225727
LINC01011 MIR200CHG LINC02009 SH3GL1 ZNF106 CERS6 SPAG1 COL6A2 ENSG00000258457 AC006449.6 AL359878.1 ENSG00000259347 TCL1B RNU6-730P ADIPOR2 ENSG00000259349 PCYOX1 ENSG00000278985 PLPBP CAMK2D ENSG00000256482 ENSG00000257379 ELK4 HOXB5 NDUFB9
H1-10 RTCA AC093904.1 HFM1 CHPF FAM120AOS OGFOD3 TNKS ESYT2 INPP4A RFFL Z98884.1 NCAPD2 UNC50 AL162724.1 ZNF580 PBRM1 EEF1A1P23 GPR39 TICAM2 ZNF213 ZC3H3 RUBCN TERF2 LRRC7
RN7SKP114 NANS TRIB1 AC021594.2 IFNAR1 LOC100996437 PRRX2 UBA2 GRAMD2B ABT1 CASP8AP2 BMPR1AP1 TMEM41A FAIM ENSG00000250568 LSM14A CCL26 LSM14B SIX4 H3-3B MT2A COL4A4 NDUFS3 TNRC6A IQANK1
STMN3 FCF1 RPL6 ARFGEF2 NSUN6 NR6A1 TAOK3 CYB561A3 ENSG00000268750 LINC01960 ID1 HINFP AC099314.1 ENSG00000236153 AC245014.3 KHDC1 CCNB1 KATNIP CAPG ZCWPW2 MADCAM1 ZNF202 ARHGAP40 JKAMP ENSG00000281010
BCL3 ENSG00000259522 UBAP2 ZFYVE28 AMOTL2 ANTXR2 SNRPF DUS3L LINC02018 LAMP1 IFI16 TMEM183A AC110769.2 ZNF475 TMC5 SNX24 CPT1C ARID2 HIPK1 GPAA1 OR52J3 TCP11L1 SLX4IP TCEA1 KAT14
RPL35 ZNF767P ADAT3 ENSG00000268186 WDR31 AC113418.1 DNAAF3 AL139118.1 MAP1A ALDH3B1 ENSG00000184220 MIR3613 TXLNB CASP9 NDRG1 ATP5MC3 AL356488.2 AC005785.1 RPL36AP41 TMEM203 TDRD3 VKORC1L1 PPIP5K2 PPM1E UBAC1
